Set: bard1
Species: Homo sapiens
Database: Harmonizome dataset GeneRIF Biological Term Annotations
Description: BRCA1 associated RING domain 1. This gene encodes a protein which interacts with the N-terminal region of BRCA1. In addition to its ability to bind BRCA1 in vivo and in vitro, it shares homology with the 2 most conserved regions of BRCA1: the N-terminal RING motif and the C-terminal BRCT domain. The RING motif is a cysteine-rich sequence found in a variety of proteins that regulate cell growth, including the products of tumor suppressor genes and dominant protooncogenes. This protein also contains 3 tandem ankyrin repeats. The BARD1/BRCA1 interaction is disrupted by tumorigenic amino acid substitutions in BRCA1, implying that the formation of a stable complex between these proteins may be an essential aspect of BRCA1 tumor suppression. This protein may be the target of oncogenic mutations in breast or ovarian cancer. Multiple alternatively spliced transcript variants encoding different isoforms have been found for this gene. [provided by RefSeq, Sep 2013] (NCBI Entrez Gene Database, 580)
Set type: biological term
Association: gene-biological term associations from literature-supported statements describing functions of genes
Measurement: association by literature curation

Genes (11):
- BARD1 (BRCA1 associated RING domain 1)
- XPO1 (exportin 1)
- ESR1 (estrogen receptor 1)
- BRCA2 (BRCA2 DNA repair associated)
- BRCA1 (BRCA1 DNA repair associated)
- HERC2 (HECT and RLD domain containing E3 ubiquitin protein ligase 2)
- MIR19A (microRNA 19a)
- AURKA (aurora kinase A)
- CDKN1A (cyclin dependent kinase inhibitor 1A)
- GADD45A (growth arrest and DNA damage inducible alpha)
- CSTF1 (cleavage stimulation factor subunit 1)
